NLRP6 inflammasome complex
Sus scrofa, Gene Ontology annotations

An inflammasome complex that consists of NLRP6, PYCARD/ASC and caspase-1 or caspase-4/caspase-11.

Identifier: GO:0140738
Parent terms: is a canonical inflammasome complex
Aspect: cellular component
Evidence codes: IEA electronic annotation

Genes annotated directly (2):
- NLRP6 (NLR family pyrin domain containing 6): part of, IEA
- PYCARD (PYD and CARD domain containing): part of, IEA
